Set: respiratory electron transport chain (GO:0022904)
Species: Caenorhabditis elegans
Database: WormEnrichr library GO Biological Process GeneRIF Predicted zscore
Set type: genes predicted for the term from their co-expression with genes already linked to it

Genes (200):
algn-13, aos-1, asg-1, asg-2, atp-3, atp-5, B0001.4, B0250.5, bca-2, bckd-1A, bckd-1B, blos-4, C05C10.5, C07D8.6, C09G9.1, C11D2.4, C14C11.7, C23G10.2, C24D10.6, C26B2.7, C34C12.8, C47B2.2, C47G2.3, cchl-1, cdd-2,
chch-3, ciao-1, cisd-1, cisd-3.1, cisd-3.2, coa-3, coa-7, coq-5, cox-14, cox-15, cox-18, cri-3, cyn-1, dbt-1, dhfr-1, dld-1, dnj-9, ech-5, eef-1B.2, enol-1, etfa-1, exos-4.1, F01F1.2, F01G4.6, F09E5.3,
F28C6.8, F31B9.3, F32A11.1, F39H2.3, F42A10.5, F44E7.9, F45E12.5, F48C1.6, F52B11.2, F52C12.2, F54D10.5, F58F12.1, famh-136, fath-1, fbxa-64, gcsh-2, got-2.2, har-1, his-74, idha-1, K12H4.5, lbp-4, lcmt-1, lelo-1, let-754,
lpd-5, lpd-9, M01E5.4, M04C9.3, mai-2, marb-1, mbf-1, mdh-2, mff-2, misc-1, mpc-1, mpc-2, mpdu-1, mppb-1, mrpl-11, mrpl-17, mrpl-19, mrpl-2, mrpl-30, mrpl-34, mrpl-35, mrpl-49, mrps-10, mrps-12, mrps-14,
mrps-16, mrps-18A, mrps-18B, mrps-23, mrps-24, mrps-25, mrps-34, mrps-35, mtss-1, natb-1, ndab-1, ndua-13, ndua-2, ndua-8, ndub-3, ndub-5, ndub-7, ndub-8, nduf-6, nduf-9, ndus-8, nduv-2, nduv-3, nuaf-5, nuo-2,
otub-1, oxy-5, pas-1, pas-2, pas-4, pas-6, pas-7, pbs-2, pbs-3, pbs-4, pbs-5, pbs-6, pbs-7, pdha-1, pdhb-1, pdhk-2, pfd-2, pfn-1, pges-2, pgk-1, phb-2, pos-1, pph-4.2, prdx-2, prdx-3,
psme-3, pyk-1, R04F11.2, R119.3, R144.12, ran-3, ran-4, rnh-1.2, rpn-7, rpt-1, rpt-4, sco-1, sdhd-1, sfxn-1.5, sgt-1, slrp-1, sod-1, sod-2, sucg-1, sucl-2, T13F2.2, T27E9.2, taco-1, timm-17B.1, tin-13,
tin-44, tin-9.1, tomm-40, txl-1, ubc-13, ubc-9, ucr-1, vha-9, vpr-1, vps-29, W08E12.7, wdr-12, wdr-4, Y106G6H.8, Y22D7AL.10, Y47G6A.22, Y48G10A.1, Y52E8A.2, Y57E12AL.6, Y57G11C.33, Y69A2AR.18, Y73E7A.6, Y82E9BR.3, ZK632.9, ZK673.2
